# other

Organism: Homo sapiens
Source: Harmonizome dataset GeneRIF Biological Term Annotations
Set type: biological term
Association: gene-biological term associations from literature-supported statements describing functions of genes
Measurement: association by literature curation

Genes (2798):
TRAF1, PROK2, PYY, HDAC7, SH3GLB1, KMT5A, TMEM74, RHOH, CD52, OTUB1, ATN1, DEFA6, IRAK4, ANKK1, BRCA2, MIR7-3, VPS54, EPAS1, ROGDI, ERBB2, NDFIP1, MC4R, ALDH3A2, CHCHD4, PYCR1,
WWOX, OPN3, ERG, HMGA2, UBE2V2, CCK, HIF1AN, TOPORS, NOTCH3, MAL2, PLG, H2AX, BRCA1, GEMIN5, INF2, HMGB1, DDR1, FSHR, PRKN, CSF1, CLN5, FLT3, GCNT2, SCTR, RBL2,
SLC18A2, HFE, ACTRT2, UCHL5, CA9, SALL2, GIMAP1, TCF23, ERAP2, RIC8A, MIR633, L1CAM, ITGA9, MAML2, HSD11B2, AGO3, C1RL, PCNA, TCF15, PAPPA2, ELOVL6, PINK1, GNRH1, USP24, GDE1,
MAPK9, LTA, EIF2S2, PAXIP1, AGO2, ERBB3, ESRRB, PLN, XRCC2, IGF2R, MAP2K4, IDS, GOLIM4, SNORD50A, CCR5, ITCH, ITGA2B, TRAF6, BRAF, ARG1, NTF3, GJB6, CTCF, SALL4, ENPP2,
RAPGEF1, CD247, CRELD1, MYCN, KRIT1, ASS1, EIF4E, UVRAG, TNFSF4, OPRM1, CYP2C8, SMG1, DDB1, HOXB5, PPP1CA, MAP3K3, TIMP4, ESR1, TOB1, ACADS, FLII, NR5A2, RNF4, BATF, CHRNE,
PPP5C, CCT4, RPS6KA6, NEDD4, COCH, MELTF, KCNA1, ACKR4, HSF2, GRIK1, GZMB, ATXN3, ARAP2, NFATC1, SKP2, PCA3, HADHA, DCAF8L1, JUNB, TOR1A, CDKL5, KCNJ10, TTF1, SST, MIR31,
SMOC2, FANCD2, PPP2R1A, PRKAA2, ACOX3, PCSK9, TBC1D22A, GREB1, YWHAQ, KCNK10, RHEBP1, MET, N4BP2, WT1, GPHN, NEB, PLAG1, GET3, HMOX1, DEFA1, RINT1, GYPA, RNF20, MLLT3, ISG15,
INSL3, YES1, CEACAM8, MIR34A, SKIL, NR0B1, PMEL, OVOL3, GJB1, PTPN1, SPN, MUC4, ERAP1, COQ10A, GJB2, CD4, JUND, FYN, HSPD1, ADRA1B, NR2E1, RPGR, MIR26B, MEIS1, PICALM,
SNAI2, COL3A1, MMP13, CDC42, NKX2-5, TNNC1, PIM3, PSAP, SELENBP1, LYVE1, LDLRAP1, CENPA, PRF1, GPX4, OLFML3, SASH1, PTGIS, CCL15, C5AR1, NUCB1, SLC9A7, CASP7, CYP2E1, GRN, APC,
SAMHD1, DCK, ATF6, DISC1, DNAH1, POR, BCR, BLCAP, ADM, DPYSL5, CKS1B, ALOX15, IL16, PREB, SPRED1, FRS2, ITLN1, ERCC3, RS1, MIR1-1, OSM, LILRB1, CLCN5, PROP1, MBP,
FGFR2, ANO5, CCNA2, NCOA3, PDPK1, UPK1B, ACAP1, GJC1, TMEM43, LCK, SYNE1, CLDN5, FGF10, MYBPC3, PRKAB1, CRYGC, MIR16-1, GMNN, CBL, TPH1, GSTZ1, HSD11B1, RILP, CXCL13, TOMM40,
FXR1, CACNA1A, NAGS, LCN2, NELFA, APOM, BCL2L1, MFN1, CYP2B6, TREM2, TFEB, DKK1, MIR29B2, CHST6, OCRL, ALDH3A1, NIPA1, SLC14A1, P2RX7, ACSS2, GRM1, CD40LG, NPC2, NTS, PAX9,
NOTCH2, IGF1R, PPHLN1, FOXO4, TIRAP, E2F2, RECQL5, CDCP1, INSIG2, TM2D1, FKBP1A, FCGR1A, PTX3, ASPM, CNP, STMN1, SMARCB1, RUMY1, SLC19A1, TLR10, PPIL1, COL4A4, MAPK1, CSK, CCL3,
GDF5, IFNW1, ITGAL, TLE1, VKORC1, CD82, THPO, LAMA3, BAG1, GUCY2D, HSP90B1, ULK1, HOXB13, PPP1R12A, CCN3, AVPR2, GALNT4, SMAD3, FOLR1, PTGS2, BRD3, ARSB, QKI, PGF, PEX2,
F11, IRF1, BIRC5, LRRC32, COL17A1, NKX2-1, CNTN2, ABCC4, MAPRE1, PRPF31, CHRM3, DMP1, APP, DUX4L1, ADAMTS4, LPA, ENO1, CFB, GNAS, NFKBIA, ADGRE5, VHL, PPP3CA, NHP2, FAM3C,
PTS, PECAM1, TCOF1, PCSK7, MLXIP, RAC2, PROK1, B3GAT1, RAB1A, CCND1, JPH3, BCAS2, PPBP, CXCR4, DCTN1, DPP10, BTRC, ADRA2A, TMPRSS6, HLA-C, DHFR, KIR2DS2, MAP6D1, IL17A, FTL,
CA2, THRB, SULT2B1, P3H1, PSEN2, EPG5, MAPK8, CD38, CYP2C19, POLI, LNX1, ANKHD1, NFKB1, ARL4C, KRT86, GAD1, PBX2, INSM1, CTTN, ABCA2, MEIS2, SUMO4, ZNF146, SPINK5, NOX5,
CDKN2A, ART1, NUCB2, SERPINH1, CDC7, CD160, BCL11A, AMBP, RICTOR, FMOD, MT-ND4, EFNB2, KCNQ3, CPT1A, ARF1, ABCA4, KCNQ2, DCN, CD40, PTK2, GABBR1, PTPRJ, PTPRD, CASR, LRIG3,
YWHAE, ANGPTL4, MARK4, TP53BP1, SMARCA5, IL33, MIR203A, ADH1B, TEK, GSC, ADA, AUTS2, MRTFB, HNRNPH3, GLUD1, GGA2, NCOA7, HBE1, PNKP, SMAD1, CEACAM16, PADI4, BCAN, SRSF1, ELL,
ERVW-1, PHGDH, ACHE, ALDH7A1, RPS6KA3, CCL11, SMPD3, CDKN1C, BACH2, MLLT6, SMOC1, PHLDB2, PDE8B, UPK3B, ADAMTS20, PDCD4, GUCY2C, C8A, NF2, CD81, B3GALNT2, KIR2DL1, RYR1, BUB1B, TOP2B,
GLI2, POSTN, CYP21A2, CHST1, PDZK1IP1, CCL26, PLCB4, PADI2, SNW1, JUN, CASP8, ERLIN1, KIF2A, PPARA, FCRL3, PHOX2B, BCL2, SMN2, TLR7, HNRNPH1, MBL2, NSD3, SFTPA1, PPP1CC, NTN1,
RNF128, TSHR, GTF2I, MC1R, EHMT2, IRF2, FHIT, CCND2, IFNGR2, SIK1, STK11, LTF, PHLPP1, EPO, ACP3, TNK2, UBIAD1, KRT13, PXDN, SLC12A3, RPA1, TNF, MTOR, MECOM, LARP4,
EDN1, RANBP2, CCL7, MIR34B, PPRC1, FAM161A, TFRC, MITF, IL15RA, HSPE1, MASP1, PSD4, ARHGEF25, MAP2K2, CDC73, MKI67, TNNT2, KIT, LPO, DLG4, A2M, TNFSF10, IL2RB, ABHD6, COG6,
ATP2C1, CDK5RAP2, DHPS, FRA6E, CEP290, PRKAB2, IL18, TBL1X, LRP4, GHR, AK1, CD36, SBDS, OVGP1, DYSF, IL4, SUPT20H, ALB, ERCC1, GRB2, TAS1R3, RGS14, PPARGC1A, MIR140, NCSTN,
FABP3, CACNA1S, ST6GAL1, FXYD5, PARP9, SUOX, CALCA, MIR128-1, NOXA1, MSH2, NOTCH1, GABRA3, APH1A, RBP4, BLM, EIF3E, CDKN1B, CTNNB1, GHRH, EBF1, IFNAR1, TLR1, EPM2A, TTBK2, IL33R,
CA5B, TERT, COL8A1, S100A16, NISCH, NSD2, TBC1D4, SMARCD3, CASP4, GFAP, SCN4A, LRRC8A, FCGR2A, NRG3, FLCN, XRCC3, PRDX2, UCP2, DIS3, MT-TE, TNFRSF1B, KCNQ1, CEBPE, CCL17, TNFRSF1A,
LGALS3, NQO2, SLC45A2, IL2RA, AP3M2, CD209, CD1E, DPYSL2, RUNX2, CYP2A6, NPPA, PHEX, MAGOHB, CLDN7, ERLIN2, TET2, GLP1R, RNF8, CSMD1, TNKS, HSPA1A, GRIN1, FERMT2, GSTT1, FADS2,
IRAK1, WEE1, EPOR, MIR128-2, CHAF1A, STAT6, DKC1, HAVCR2, FOXF1, ARPC4, NDP, BEST1, SGCZ, TNFAIP3, SYNGAP1, TNKS2, PKD2, HRK, LRPPRC, ZP4, PPP2R5D, SFTPC, XPO5, MIR107, CUL3,
ABCF1, ADNP, HCRT, NAT2, PNN, ST14, SMARCAL1, KDM5B, KRAS, ALPL, NGFR, RAF1, TAGLN, CEP192, DCX, GSTO1, IFI16, CXADR, DUSP10, G6PC3, PDCD6IP, CYP11B2, MTAP, TRPV2, SUMO2,
COX18, QDPR, GBA1, SLC15A2, EDN3, COL10A1, TYMS, AMPD1, HCST, SPP1, IFNL1, JPH2, RECQL4, CBLB, SUZ12, SDC1, HBEGF, ADGRG1, SPINK1, HNF1A, PEBP1, HLA-B, STX16, HLA-DPB1, FUS,
HDAC4, HOXB7, MTNR1A, F7, POLD3, GFRA1, PIK3CG, MMP12, GNA15, PTHLH, ACSL5, TPMT, MIR28, SCN9A, TLE5, ADORA2A, GALP, RAB11FIP2, CLU, AXIN1, TMCO5A, UCN, TNFSF12, TNFAIP6, SERPINB10,
ZFAT, INHBA, TMF1, HSP90AA1, TGFA, PLAT, TACSTD2, ACVR2B, TRIM28, OVOL2, LRRN4, IGF2BP3, FMR1, KRT19, MIR200C, MIF, HLA-G, KLK5, LARS1, BANF1, TUBB4A, SDC2, ZNF350, CDK5, FOXO3,
CALD1, ELF3, KIF5B, UBA7, ESR2, GGT1, CRYGN, PANX1, TLR2, RHD, IREB2, SYNM, EPHB4, ITGB1, UTP4, ITGAV, SCARB1, FBXO32, LIPG, PCDH17, DSCC1, SMN1, COL23A1, YAP1, ADIPOR1,
APOA5, XRCC4, BRK1, XPA, TPM2, HNRNPD, MUC6, OSBP, DNMT1, ABCD1, RAD51, RHEB, GAD2, PLA2G6, ICAM1, RXFP3, RUNX1, SNCA, TARBP2, TYMP, SLC1A1, CD5, FIP1L1, S100A13, DHDH,
HPX, METAP1, MAOA, MAPT, PPP2R2B, PLK4, DNMT3A, CD276, CIITA, TRIM21, TBL1XR1, RPL11, RIGI, E2F1, CDK1, DZIP1, LGI1, PRKX, ACAT1, SERPINC1, FABP7, INSR, HLA-E, REN, CLCNKB,
TBC1D7, HAPLN1, CHRNA4, KCNJ15, HHIP, RHOD, CACNA1F, EPB41L2, EPX, RPL7A, ALK, ARID5B, HSPA4, MEG3, CBS, HTRA1, SEPTIN2, CKMT2, ADCYAP1R1, ERV3-1, KDELR1, ITGA6, PRPF3, MIR34C, DCTN2,
FBN3, KCNH2, GPR132, LOXL1, E2F3, DHX35, SPOP, FKBP1B, STAU1, CENPB, CTSZ, GC, KISS1, PRKG1, GHRL, METTL21A, IL10, PREX2, FTH1, HTR3A, SLCO2B1, IL17F, MT-ND1, OPRK1, RRIS,
LAMA5, CFH, MYOC, IL22, TAS1R1, SOD1, F8, TUB, HLA-A, APOBEC3G, UBQLN1, CDK5R1, MT-TQ, COL4A6, AQP2, POMC, TOPBP1, PARS2, UCP3, CGA, CDK7, MICB, FGA, TLR3, HSPB1,
PPARG, RBX1, COLQ, METTL23, NAGK, COMMD1, IDUA, MSX1, CCNF, PSMB11, DRD5, PRSS3, DCAF12L1, IGFBP5, GLI1, KIR2DL2, CADM1, CTAGE1, KRT17, CHRM2, CENPN, WFDC2, STAT4, WDR11, ACTA1,
LST1, CTSB, AR, PDX1, MMP1, G3BP1, CGAS, MCL1, PCBP2, RPS19, GFPT1, SLC16A7, IFIT5, SELL, PDCD1, TGM1, EREG, PROCR, COL2A1, HSPG2, LGALS9, PJVK, LRP1, CREB1, WFS1,
C5, IAPP, BMPR2, GJA8, HIPK2, GSTP1, DBH, CEBPA, SEPTIN4, PNRC1, MGP, PRR5L, IFNB1, KIR2DL3, MUC16, ACO2, TSPY1, PAX2, PRKCA, MMP2, CDKAL1, CCL16, CUL1, BMP2, KSR2,
TFCP2, TOMM5, DISP1, TFF3, HBG2, SP1, PDE11A, EGLN2, VIM, NR3C2, HTR7, RTL10, NAP1L1, HLA-F, SMC3, VAMP2, ITGA2, SOX10, CUTC, SAV1, APH1B, CDK6, S100B, EZR, PLK1,
MAG, PSMB7, SMARCA1, MASTL, FGF23, FGF2, GIMAP4, TFPI, CD44, ABHD5, IL15, ATAT1, BMP7, HSPB6, CA13, CHST11, IGF1, F5, MYBL2, EGLN3, CMA1, PROM1, POU2F1, MAGOH, BRD4,
NHERF2, GIGYF2, ANG, NUP160, AOX1, ASXL1, CARTPT, ZWILCH, IL9R, TBX1, CR2, TFCP2L1, PRSS27, MIRLET7A1, CNDP2, CPB2, GAA, ITGA3, SCN5A, PTN, KRT14, GPR17, FAF1, LINGO1, CA5A,
HESX1, EED, HSPA5, TMED10, KTN1, PAX6, SYK, NR3C1, ACTN1, TP53BP2, PXN, ERVFRD-1, SUMO1, DEFA5, CPA6, CYP2J2, MIR21, COL4A2, SLC35D1, CLCN6, HMGN1, SULT1E1, VASH1, FLNA, CABP1,
HTN1, ATP5ME, GTF2H2, EDNRB, ARL5B, PRR5, HOXB6, MIR451A, CHST14, TACR1, WWC1, TKTL1, S100A7, TBXA2R, ATXN1, ATP2A3, EDA2R, MIR25, PLAUR, SIRT1, YBX1, SLC16A4, MIR29B1, MOB1A, HLA-DQB1,
TRPV5, ADAMTS5, CD207, AIRE, RAD9A, BRIP1, CHKB, SON, CSTB, MTRR, HOXB4, MIR221, SLC75A1, CDH1, CFTR, TRPC1, GNB1, ZNF804A, RPL5, RXRA, PKP2, KCNK5, CD99, GJD3, MANEA,
EMD, NEDD9, GFI1, CCL5, SH3GL1, HEY2, FNBP1L, PDE4D, FBXL12, STAB2, KPNA1, CAMK1, PBX1, CDX2, PBK, NUP98, CD200, RRAS, TIMP1, VGF, LIG1, SGK1, SDHB, THBS1, KLHL1,
TGFBR1, SNCB, TMX4, EPHA2, ACVRL1, ARL6IP5, KIR3DL2, SEPTIN7, TRPV4, MUC5B, ARL4D, CSE1L, EHD1, BDNF, ITGB5, USP40, MUTYH, PKD1, PLAU, SF1, JAK1, IGFBP4, TECTB, ADRA2C, CALR,
STAT5A, USP39, RAPGEF3, F3, NR1H4, RPL3, LTO1, CYP2C9, IL1B, H2AZ1, AQP4, SOX17, NPNT, P2RX5, AGER, LHCGR, IFN1@, PRKAG2, CYP26A1, GPX1, MPL, TAP1, CSH1, NRXN1, SYN1,
MAP3K8, DUSP6, MR1, TGFBR2, AGT, HLA-DRA, SOX9, MGMT, PCID2, ACTN3, MYP11, VAMP4, SPAG16, TGFB1, SLC8A1, CD200R1, FLG, MGST1, TCN2, NAMPT, HSPA9, TARDBP, GABRA4, FUT3, ANOS1,
OXTR, MASP2, PEX7, SNU13, PDGFRB, ATP7B, EP300, SSNA1, PIKFYVE, CXCL11, RASSF1, NGF, DNASE1, C5AR2, DPEP3, SMAD7, CHTF18, TIMP3, CD69, CD248, H1-10, RP2, KRT6A, TRAF2, RGS4,
CASP9, MAPK8IP1, CPAP, NUP214, TLR9, APOO, PRPH2, CRKL, SLC6A8, ATG5, MYD88, HIF1A, ACTRT1, P2RY12, CENPU, TRPC6, FGB, PPP2R5C, LARP6, TIMD4, PMP22, FANCM, SEPTIN1, RET, CDC45,
S100A6, MST1R, WIF1, RNF43, PML, MLH3, MOV10, H3C15, IRF8, CCS, EIF3A, ZNF469, CCN2, FOXL2, PIN1, KCNMA1, ESCO2, ATRX, MKNK1, CXCL5, HTRA2, CSN3, CCL8, BAALC, HTR1B,
LRG1, PDGFRA, CXCL12, RIPK1, CHRNA3, TNFSF13B, PRKAR1A, BGLAP, PIK3CB, VCAN, FGFBP1, AQP9, ABCG8, TRIM16, MEFV, SACK1A, SFTPA2, PLIN1, TPTE2, ARFGEF1, TP63, UTRN, CHRM4, ROCK1, WAPL,
OASL, LEF1, CEACAM3, CDKN2C, GRIN2A, THRSP, DNM1L, PGC, NTRK2, KRT8, ANTXR1, NUCLEOLIN, NES, IFNAR2, PLIN2, TOP2A, COL1A1, DIABLO, HSF4, CD300LD, DIXDC1, GOLGA2, PAX4, FCGR3B, RPS6KC1,
CYP24A1, CST3, VCAM1, IL12B, UCHL1, ADAMTS18, HOXA@, HTR3C, TNFSF11, NOD2, PRPS1, HSPB2, PITX2, CYP17A1, SOX11, TLR8, CD14, SMCHD1, PTGS1, CHAT, MYB, CDKN2B, NHEJ1, HPSE, AKAP13,
CCR3, XRCC5, TP73, NEIL2, CYP1A1, SLC29A1, KLRF2, NDFIP2, FRK, HOXB3, CGB5, MAPRE3, ANXA2, FGF8, CA4, ACTL6A, GPR179, MTA3, P2RX1, TRIM5, CRB1, GRK2, DEFB105A, RNF40, EIF2A,
SLC9A8, MCM7, KAT6B, CAT, PTPRC, TULP1, DDX1, SLC28A2, PARL, SLC4A1, PIK3R1, SENP3, SERPINF1, CASP14, POLK, ITGAX, ADAMTS1, KDM4A, NYX, MARCKS, PPL, CD244, FMO3, SLC52A3, BSG,
IRF5, SPHK1, TSPAN9, CNTNAP2, PYGM, BCHE, DEFB105B, HGF, MTHFD1, HCN4, BCL2L11, HNRNPL, MIR7-1, CLDN4, GNAI1, SYNJ1, RAD52, VIL1, ACTC1, GALT, BID, COL4A3, EMSY, MTM1, SEPTIN14,
RASSF6, NOS1AP, XRCC1, STAR, ACO1, SMUG1, IGF2, RHOC, RAC1, JAK3, MAP1LC3A, MIR7-2, ACSL1, ATF4, LIF, S100A9, GSN, PES1, STXBP1, AQP11, ARL4A, ASH1L, REST, SERPINB3, BCL6,
RAB3B, TRPV1, CD48, TRAF7, MIR181C, PDZD8, ADAM17, SFTPB, SRC, GZMM, CLCN2, TPD52, NRP2, CCT5, BBS1, FOS, SEPTIN8, HBG1, CFHR1, STS, GDAP1, TFF1, CDT1, PRDM1, KLF4,
EPHX1, JPH1, HTR2A, NR1D1, PTK2B, COL1A2, CLEC7A, ADRB3, DTNBP1, CYB5A, CCL23, AICDA, NLGN1, CD2AP, CD3G, BACE1, EGLN1, FASLG, IKBKE, OSTF1, INA, CA3, RNASEK, PRMT1, BST2,
PDPN, ITGB1BP2, DPP4, SIX3, SLC2A1, CD274, NLRP1, STKLD1, AHR, C9orf72, RPA2, PPP1R9A, IL21R, TFAP2E, DEFB4A, HDAC6, GNL3, FADS3, EIF2S1, GPT, ERCC2, NEIL3, CHGA, PGR, RAN,
MMP3, UCP1, NME1, CTSD, DIAPH1, ACE2, MIR141, FAP, VEGFC, TNNI3, CLCN4, TAFAZZIN, ALOX5, YBX2, LCA5, SEMA3E, DRD1, PON1, COMT, CHTF8, MYH9, TOMM7, TGFBI, PTCH1, APEX1,
NDUFAB1, CCL21, DNAJB6, RPL19, DSG3, RGS5, CACNA1C, RNLS, IL2, TTPA, ABCC11, CXCR3, PRKCZ, C4BPA, COL18A1, GOPC, ELN, RARG, MTG2, HLA-DPA1, NUP62, TP53, RAI1, RAB39B, SOX2,
LAMC2, MMP8, PTPRZ1, RBPJ, SERPINA7, SP4, DYNLL1, FCGR2B, ADAM33, NEIL1, SEMA3B, PPP1R1B, CSF2, JAG1, DEFB1, ZEB1, CBX5, PRODH, TLE3, BCS1L, GATA1, THOC1, GALC, ID1, MME,
HINT1, GPIHBP1, LANCL2, UBR1, FEZF2, IGFBP1, NOX4, HACD1, RASL10B, MLH1, RHO, ETS1, SCRIB, TLR6, EXOSC2, PDIA3, RARB, MMP7, PIK3CA, AQP12A, LAT, PTPN22, CBLIF, OAT, NEK2,
GCK, TMEM201, BIN3, SLC39A6, ARHGDIB, CSTF2, RALGAPA1, DGCR8, MIR424, CRHR1, NRG1, NAPSA, CHORDC1, MIR922, PTPA, PRL, SOD2, HRAS, CDK4, AKAP5, SRR, AHNAK, PDZK1, HCP5, NR0B2,
HK1, ELF1, PTK6, SETMAR, MIR122, CYP46A1, CDX1, ENHO, KDM1A, TRPM7, IL13, AURKB, FPR3, IL12RB1, RNASEL, PIAS3, GADD45A, FLT1, IFNL3, PELP1, ETV6, F2, TBXT, NPC1, PRKAA1,
NUDT18, GRM3, MSH3, TBP, PDE7B, NR5A1, EGFR, ACKR1, COMP, CREBBP, PPP2R5B, TPPP, OCA2, EGR1, PLAC8, RACK1, HAMP, RAD18, CDKN1A, SGCG, PLA2G7, KLRK1, CACNA1D, VEGFA, CLDN1,
CD1D, GNAQ, CPEB1, NR2F2, PRICKLE1, FOXC2, APOB, STARD4, CA7, ANO1, CYP1A2, TAC3, SIAH2, CRK, SFMBT1, MAGEA3, NUSAP1, PSEN1, ID4, SOCS1, OSR1, RHOU, CRISP3, TXNIP, SPAST,
NFE2L2, SGSH, FCGR3A, PTGER4, KDM5D, DMD, RNF2, PIK3CD, RB1, SFRP4, STXBP2, SERPINB5, DSPP, SLC26A4, FBN1, AKT2, APOE, SLC7A9, MAPK10, CSPG4, PPTC7, KLK4, KLF6, AKR1B1, MAGED1,
FN1, ODAM, AGGF1, APOA4, GPR37, HPN, VDR, CHEK1, SPINT2, MPZ, IFNA2, RAD50, RHOBTB2, CNR1, IL5, IL9, XRCC6, LETM1, GMFG, HRH1, USH2A, SULT2A1, MUC1, DSG1, STAT3,
SERPING1, ANGPT1, ADIPOR2, PROX1, DRD4, PABPC1, CNGA3, CRYAB, PCDH15, NEFH, MAP2K1, MAP2K6, ANGPTL2, CD3D, ADAMTS16, CAMKK1, RELN, CYCS, SPINT1, NTRK3, CTNND1, TFAP2C, GP6, AGTR1, HNF1B,
INSRR, HS3ST5, TUBB3, MT-CYB, APOH, HBA2, ECPAS, FSCN1, ABCB4, PARK16, PITX3, RRP1B, LMAN1, ACP5, AMH, PRKCD, ROR2, HPGD, ADRA2B, NFKB2, FGFR1, HOXD3, LOX, BMI1, A1BG,
FABP1, HP, SPTBN5, PLCB2, NELFB, MYO7A, MRTFA, CYP1B1, S100A10, CHI3L1, GLRA1, CTSL, CLDN6, CNDP1, MCPH1, CTDSPL, CELF1, ABCC2, ADRB1, PGP, ADAM9, F13A1, DIO3, TXNRD3, INS,
MT2A, ZEB2, SLC6A1, KL, RHOQ, MSH6, DPT, GCKR, GNB3, PMS2, CCL18, UGT1A1, IFNE, SLC9A1, PAH, CLCN1, IFNG, ATM, TLR5, VAPA, MAOB, RARA, REL, ALCAM, MTDH,
NOS2, ARHGEF2, NUP107, ABL1, CGN, OGG1, CHRNB4, TYR, CHMP4B, NCOR1, CHST3, MIR15A, CEACAM1, PTGDR2, HBB, RAP1A, S100A1, HLA-DRB1, LEPQTL1, MCM2, TCAP, BPIFB2, BPIFB6, NDRG1, WWP1,
IL7, PTH1R, GJA1, WRNIP1, MIR499A, G3BP2, UGT2B7, SPOCK2, ABCG5, ZMPSTE24, CASP3, CCM2, YWHAZ, LHX6, MOG, LDLR, SMCP, RSAD2, PEX11A, MLXIPL, ACTN4, TOMM6, IL6, CCR1, APOC1,
HSF1, RAB43, TFPI2, GAPDH, KDM6A, IDO1, MIR155, MECP2, ACSL6, ANXA4, TGM3, SMAD4, CD163, NEFL, ITGA4, CYP19A1, PTP4A2, CYLD, IKBKB, PARK7, GOLM1, RYR3, PTPRN, CAVIN3, UGT1A6,
SLC15A1, KIF1B, ITGB4, MUC2, MMP14, PLOD2, SOAT1, CKS2, SETD2, LPIN2, RHOA, GSK3B, DCAF12L2, IL21, CYP2D6, TERF2IP, TAP2, FAAH, YY1, PROC, JAK2, PLAGL1, NEWENTRY, SERPINE1, MSLN,
CABIN1, SLC12A1, EIF1AX, REEP2, TUBA1B, MCCC1, GP1BA, POLG, GJA5, GATA5, VSX1, STAT5B, CYBA, DICER1, NRGN, NOD1, LNX2, FTO, IGF2BP1, SIGLEC7, SLC16A11, RUMY2, EIF4EBP1, WRN, HIC1,
SPANXB1, PABPN1, XBP1, TH, PKM, CALM1, MAX, CYTH2, NPM1, ABCG1, SLC22A2, HRG, LHX3, USP4, MX1, PLCG1, PRG4, NOS3, CPOX, BCL10, ACER2, TDG, PCDH19, DDB2, GATA4,
AOC3, CD46, CHCHD6, FZD1, FXN, HAVCR1, UBE4A, CAND2, APBA3, CHM, BCL2L10, RUNX1T1, HTT, PNPLA3, PREP, NAP1L4, RLN3, MGLL, SOST, S100A4, ABCG2, BPIFA1, KDR, SERPINB4, KIR3DS1,
HSPB8, PLEKHB1, CUL7, TMEM70, ENO2, STK39, KRT5, CD151, ERF, DLL4, TAX1BP3, COL8A2, ENG, HOPX, POLH, POLR1G, E2F5, ITGB3, EPCAM, ALAD, EPPIN, KIF20A, TNFRSF8, CRX, VSX2,
NF1, PRKD1, ATP6V1B1, CXCL16, TPSAB1, ATP1A2, DDX3X, LY9, TRPV6, BMF, STK26, NPY, AFP, GAS5, DPPA4, PTTG1, NME4, MFN2, FANCA, ACP1, FOXP1, RAB11A, APOA1, ATF3, IKZF1,
ZIC2, GPR143, KAT2B, STIM1, APOL1, CST6, IRF7, SERPINA10, U2AF2, F9, C4B, SLC6A3, ADAM10, EXT1, FOLH1, OAS1, ITGB2, EPHB6, PKP1, RAP1GDS1, CYP3A4, LCT, NOS1, KCNJ1, ANKRD30A,
IL1RN, ADORA2B, ITGA5, DSP, CHIT1, MCAM, HOXA9, DEFB103B, CDC37, PAX8, SLC3A2, ITGA1, MLF1, HTATIP2, RETN, TIE1, RAB7A, IL4R, IGES, NAA60, RELA, PAX5, SLC30A8, IL12A, MOGAT2,
HABP4, ADRA1A, MRE11, LGALS1, PTPN9, PDCD10, RNASE3, WAS, SIRT6, VAPB, EXO1, DDIT3, SLC4A4, CKM, PF4, SLC2A4, FYTTD1, RIPK3, TWNK, KITLG, TF, MYO9B, STAT1, EDNRA, RAB5B,
AHRR, VAMP7, HNF4A, NR4A1, CCL19, FADS1, AGA, IL6ST, AOX2P, SMARCA2, HMGCR, TNFRSF11A, PARP14, AAAS, CTSK, GZMA, PTPRA, SLC9A3, ATAD2, WNT5A, PSMD4, ACKR3, LMNA, PTMA, PRRT2,
MIR222, NANOG, GNAI3, PLTP, FASN, SRY, IGFBP3, CR1, CPT2, BRD2, CAPN1, NEDD4L, PITPNM3, CCR2, HRH4, WSB1, MTTP, PON3, PUF60, ARRB2, NEDD8, PDIA2, FAS, CENPE, DOT1L,
GIPC3, ALDH1A1, HES5, CORO1C, ORMDL3, KIR3DL1, TSC2, LRP8, TCF7L2, KCNK3, BGN, OLIG2, CHRNA7, TAS2R14, STUB1, CFHR5, COL19A1, CPT1B, DLX4, LILRB2, SLC3A1, BAP1, SELP, DNAJA1, CYBB,
PCK1, PRKDC, DTNB, COQ2, PLOD3, SEPTIN5, NEU1, AVP, MGAT5, ATP2A2, CHRNA5, AHSG, CALB2, PHYH, ZAP70, PLEC, PPIA, TMIE, PON2, CD86, GH1, SHOX, NPHS2, EIF5A2, SLC46A1,
PDE5A, ADAMTS13, ATXN2, POMT2, OVOL1, VGLL3, ABCA1, ZMIZ2, CD80, NCOA2, SCNN1A, SCARB2, GNRHR, SKP1, SPI1, RASSF5, GHSR, SREBF1, ECE1, MIR223, GSTM1, LRP5, GAS6, VRK1, GNG2,
MAPK14, NFYA, MAT1A, C3, MEN1, GAMT, MICA, ERCC6, THBD, MYOD1, ASH2L, CDON, NOX1, POLQ, PLP1, HCN2, BAD, KPNA2, CAV1, C2, ZNF143, DUSP7, CYP2F1, FLT4, DGCR2,
AURKA, NRL, MAP3K5, TSC1, AQP1, TRIM25, RAB34, EXOC7, ALKBH4, HOXD10, GNA11, TGM2, IGFBP2, SLC16A2, APOC3, TWIST1, CREB3, XPNPEP2, DRD2, FOXP3, MTHFR, MIR196B, ROR1, FOSL1, DCLRE1C,
TP53I11, VCP, RBBP8, SNCG, LGALS8, CTLA4, EGF, ABCC1, CERT1, TPH2, GLO1, UBE3A, KAT2A, HPSE2, KCNJ11, MN1, PRDX3, PAPPA, ADRB2, CES3, SLC2A9, RPSA, HCLS1, GATA2, NPPB,
LEP, MPDZ, BSND, KCNA5, CRYBB2, BAK1, SLCO1B3, NACC1, GJA3, GATA3, SKOR2, MNX1, ZFYVE26, PENK, SLC34A1, TIMP2, ME2, TNFSF15, CD24, POLE, CUL4B, CXCL8, OTX2, GJB4, IFIH1,
RPS6KA1, ARX, CHRFAM7A, KLF5, CDKN2B-AS1, SNAI1, ELANE, KMT2A, FAAP24, S100A8, TECTA, SERPINA1, PRKAG1, KRT20, CXCL10, HSD3B1, SRSF2, SFN, TAS2R39, GCG, SLC5A5, F12, CDK2, CISD1, AIPL1,
ANXA5, APCS, MALT1, TFE3, UBE2N, STRADA, TRAPPC3, CTAG1B, PTEN, CLP1, DMKN, SCN1A, MS4A1, SOS1, RPS3A, ERBB4, NRAS, NPHS1, YWHAG, YEATS4, ABCB1, HBA1, ARHGEF9, GPX3, MYH7,
DCT, PIGF, SELPLG, PTTG1IP, NAA25, ILK, RP1, AKT1, ITSN2, USP26, ANP32A, SLC5A4, CNR2, IGH, H19, MT-TI, LRRK2, TTN, CCL2, PPP1R15A, UPF1, CYP3A5, DAOA-AS1, F10, SPATA7,
ENTPD1, ZNF568, ANGPTL3, FCN2, WDR62, AIP, MMP9, CRP, TNFRSF11B, CCNE1, NCAM1, GPSM1, OPA1, KRT4, CLEC2D, AXL, PROS1, PEX16, LPL, SFTPD, ARNT, USP22, FCER2, H1-2, SLC5A1,
ABCB6, RGS2, USH1C, PDGFA, CSNK2A1, ARMS2, MDM2, CTBP2, TAS1R2, NSD1, POU5F1, DROSHA, CD6, KHDRBS1, FAT1, TSLP, CLSPN, OLR1, MIR210, SLC26A3, TNFRSF10B, KCNA3, RP1L1, REG4, PCP4,
PARP1, GABRA2, MCCC2, HTR2C, SEC62, GJC3, SIRPA, REV3L, MYC, CLEC16A, PAWR, MED1, IKBKG, SOCS3, ISL1, ANXA1, RPS14, MAP2, NR1I2, GABRQ, PTPN11, CETP, GGCX, SATB1, ACAN,
DOK5, CEACAM6, IRS1, NBN, SLC17A5, NCOA1, IL4I1, SF3B1, FGFR3, SALL1, GDF15, ALAS2, PTGES, TMPRSS15, PRKCB, CDH11, ANGPT2, SUGT1, GPC3, SNRNP70, VWF, RPS2, EXOSC4, BTG3, FGG,
IL32, CAB39, NSL1, TTC21B, STAT2, FBXW7, ADAR, ADAM12, ITGAM, MAPK3, TLR4, TNFRSF6B, PNKD, GABRE, GREM1, TLN1, CST5, PAK4, LYZ, TCF4, DAOA, KPNA4, INPPL1, AMOT, PRPF40A,
ORAI1, SOD3, FOXM1, SHC1, BCL2L2, TTR, BMP4, NKX3-1, G6PD, NTRK1, SDC4, TGOLN2, SLC6A4, RANBP9, FGF1, ZFP36, HSPA2, SOX18, PAK1, THBS2, GRK5, KLK3, MCF2, HOXD13, TNFSF13,
CDC25C, DES, PANX2, CAVIN1, LOC643387, OPRD1, BCAM, SCIMP, VPREB1, FOXO1, BAX, IL23R, CHEK2, CHMP2B, NQO1, ORC2, NR4A2, SLC6A2, CXCL9, ODF2, MCM3, TMEM38B, ATP7A, PRKRA, PNPLA4,
THAP1, FCER1A, SCNN1G, GCH1, FXR2, RPE65, COL7A1, KCND3, CNGB3, IDH2, LUM, TK1, MUC5AC, TRPA1, RDH13, KLHL15, RTN4, KAT5, IDH1, EIF2AK2, ACE, TGIF1, GNE, TMEFF2, BCOR,
IL6R, DLX3, HSPA1B, MTR, DTX3L, CAND1, TRD, IRF9, MARCHF7, SORD, S1PR1, EZH2, FUCA1, CLDN2, PRNP, CAMTA1, QTRT1, TRIM37, SMPD1, SOX3, VASH2, HJV, ATXN7, ZBTB17, MED15,
MAPRE2, GUCY1B1, NPSR1, SFRP2, CIDEA, FNDC5, XPO1, ESRRA, LIMS1, HCN3, ADIPOQ, NLRP3, WNK1, WDPCP, QARS, VEGFD, MPO, ATR, MUM1, BHLHE40, GDNF, DUSP13B, F2RL1
